GO term: L-lysine transmembrane transporter activity
Species: Canis lupus familiaris
Database: Gene Ontology annotations
Description: Enables the transfer of L-lysine from one side of a membrane to the other. L-lysine is 2,6-diaminohexanoic acid.
Identifier: GO:0015189
Parent terms: is a basic amino acid transmembrane transporter activity; is a L-amino acid transmembrane transporter activity
Child terms with annotated genes: high-affinity lysine transmembrane transporter activity (1); L-lysine:L-arginine antiporter activity (1)
Aspect: molecular function
Evidence codes: IBA biological aspect of ancestor; IEA electronic annotation

Genes annotated directly (4):
- SLC7A1 (solute carrier family 7 member 1): enables, IBA; IEA
- SLC25A2 (solute carrier family 25 member 2): enables, IEA
- SLC66A1 (solute carrier family 66 member 1): enables, IBA; IEA
- SLC7A2 (solute carrier family 7 member 2): enables, IBA; IEA

Further genes annotated to more specific terms (2):
SLC25A29, SLC7A6
